Organism: Danio rerio
Source: Gene Ontology annotations
Aspect: biological process
Evidence codes: IBA biological aspect of ancestor; IGI genetic interaction; ISS sequence or structural similarity

Genes annotated directly (2):
- rilpl1 (Rab interacting lysosomal protein-like 1): involved in, ISS
- tp53 (tumor protein p53): acts upstream of or within, IGI with ZFIN:ZDB-MRPHLNO-060331-1, ZFIN:ZDB-MRPHLNO-070126-7 PMID:16464238

Genes annotated directly: involved in, IBA (6):
casp10, casp9, caspa, caspb, gsk3ba, gsk3bb

Further genes annotated to more specific terms (1):
fbxw7

GO term: positive regulation of neuron apoptotic process
Any process that activates or increases the frequency, rate or extent of cell death of neurons by apoptotic process.
Identifier: GO:0043525
Synonyms: positive regulation of programmed cell death, neurons; up regulation of neuron apoptosis; up-regulation of neuron apoptosis; upregulation of neuron apoptosis
Parent terms: is a positive regulation of apoptotic process; is a regulation of neuron apoptotic process
Regulates: positively regulates neuron apoptotic process
Child terms with annotated genes: positive regulation of oxidative stress-induced neuron intrinsic apoptotic signaling pathway (1)
